Gene set: LINC02651
Species: Homo sapiens
Database: Enrichr library lncHUB lncRNA Co-Expression
Set type: genes whose expression correlates most with the named gene across public RNA-seq samples
Resource: https://amp.pharm.mssm.edu/lnchub/

Genes (100):
HYAL1 CRYL1 ACSM2B DEPDC7 TMEM176B ACSM2A AGMAT DECR2 CYP4A22 KHK HAAO SERPINF2 SLC37A4 PRODH2 CES2 A1CF CYP4F2 PBLD SARDH UPB1 GIPC2 FMO4 BHMT FUOM KLKB1
GLYATL1 HNF1A ABCC6 ADH6 ACSM5 PCK2 ECHDC3 CDHR5 NR1I2 TST FAHD1 HAO2 SHMT1 CLYBL PIPOX RBP5 MTARC2 SLC23A1 ABHD14A-ACY1 RIDA CLRN3 ANG CYP4A11 ASPDH F11
PRAP1 PLA2G12B GLYAT SLC28A1 ANKS4B ACY1 FTCD DMGDH CIDEB CCL15 HMGCL TRIM10 BPHL ACMSD CMBL MPST KLC4 SLC39A5 SLC27A5 TMEM176A ZNF511-PRAP1 ECHS1 DPYS TMEM82 ARSL
EHHADH DAO HGD SMIM2 PANK1 ACAA1 AGXT2 MLXIPL BHMT2 HNF4A UGT2B10 UGT2B7 TTC38 ACBD4 CYP8B1 CYP2B6 GLYCTK CGREF1 PXMP2 C12orf43 ASL ACAA2 NR1H4 GPT MOGAT3
